Organism: Saccharomyces cerevisiae S288C
Source: Gene Ontology annotations
Aspect: biological process
Evidence codes: IBA biological aspect of ancestor; IEA electronic annotation; IGI genetic interaction; IMP mutant phenotype; IPI physical interaction; NAS non-traceable author statement

Genes annotated directly (16):
- RAD9 (chromatin-binding protein RAD9): involved in, IMP PMID:16166626; IMP PMID:17721446
- ESC2 (Esc2p): involved in, IGI with SGS1 PMID:19158388; IMP PMID:19158388
- HRT1 (SCF ubiquitin ligase complex subunit HRT1): involved in, NAS PMID:23172854
- CDC53 (cullin CDC53): involved in, NAS PMID:23172854
- MRC1 (chromatin-modulating protein MRC1): involved in, IMP PMID:11715016
- DBF4 (protein serine/threonine kinase activating protein DBF4): involved in, NAS PMID:28025497
- SKP1 (SCF ubiquitin ligase subunit SKP1): involved in, NAS PMID:23172854
- CDC7 (serine/threonine protein kinase CDC7): involved in, NAS PMID:28025497
- BRE1 (E3 ubiquitin-protein ligase BRE1): involved in, IMP PMID:15632126
- DOT1 (histone methyltransferase DOT1): involved in, IMP PMID:16166626
- DIA2 (DNA-binding SCF ubiquitin ligase subunit DIA2): involved in, NAS PMID:23172854
- SGS1 (ATP-dependent DNA helicase SGS1): involved in, IGI with ESC2 PMID:19158388; IMP PMID:19158388; IEA
- POL2 (DNA polymerase epsilon catalytic subunit): involved in, IGI with MRC1 PMID:18851837; IPI with MRC1 PMID:18851837; IGI with RAD9 PMID:8895664; IMP PMID:8895664
- CDC34 (SCF E2 ubiquitin-protein ligase catalytic subunit CDC34): involved in, NAS PMID:23172854
- FAR11 (Far11p): involved in, IMP PMID:22782902
- DDC1 (Ddc1p): involved in, IMP PMID:9311982; IEA; IBA

Genes annotated directly: involved in, IBA (5):
- MEC3 (Mec3p)
- MRE11 (MRX complex nuclease subunit)
- RAD24 (Rad24p)
- MUS81 (Mus81p)
- MMS4 (Mms4p)

Complexes and other annotated entities (2):
- DBF4-dependent CDC7 kinase complex: involved in, NAS PMID:28025497
- SCF-Dia2 ubiquitin ligase complex: involved in, NAS PMID:23172854

GO term: mitotic intra-S DNA damage checkpoint signaling
A mitotic cell cycle checkpoint that slows DNA synthesis in response to DNA damage by the prevention of new origin firing and the stabilization of slow replication fork progression.
Identifier: GO:0031573
Synonyms: intra-S DNA damage checkpoint; mitotic intra-S DNA damage checkpoint; signal transduction involved in intra-S DNA damage checkpoint
Parent terms: is a mitotic DNA damage checkpoint signaling
